epithelial cell proliferation involved in mammary gland duct elongation
Rattus norvegicus, Gene Ontology annotations

The multiplication or reproduction of mammary gland branch epithelial cells, resulting in the elongation of the branch. The mammary gland branch differs from the bud in that it is not the initial curved portion of the outgrowth.

Identifier: GO:0060750
Parent terms: is a mammary gland epithelial cell proliferation; part of branch elongation involved in mammary gland duct branching
Aspect: biological process
Evidence codes: ISO sequence orthology

Genes annotated directly: acts upstream of or within, ISO (5):
Areg Esr1 Med1 Tfap2c Wnt5a
